peptidyl-threonine dephosphorylation
Homo sapiens, Harmonizome dataset GO Biological Process Annotations

The removal of phosphoric residues from peptidyl-O-phospho-L-threonine to form peptidyl-threonine. (Gene Ontology, GO_0035970)

Link: http://amigo.geneontology.org/amigo/term/GO:0035970
Set type: biological process
Association: gene-biological process associations from curated gene annotations
Measurement: association by literature curation

Genes (9):
- DUSP1 (dual specificity phosphatase 1)
- PDP1 (pyruvate dehydrogenase phosphatase catalytic subunit 1)
- PDP2 (pyruvate dehydrogenase phosphatase catalytic subunit 2)
- PPM1A (protein phosphatase, Mg2+/Mn2+ dependent 1A)
- PPM1B (protein phosphatase, Mg2+/Mn2+ dependent 1B)
- PPM1D (protein phosphatase, Mg2+/Mn2+ dependent 1D)
- PPM1E (protein phosphatase, Mg2+/Mn2+ dependent 1E)
- PPM1F (protein phosphatase, Mg2+/Mn2+ dependent 1F)
- PPM1G (protein phosphatase, Mg2+/Mn2+ dependent 1G)
